Disease: congenital myopathy 26
Species: Danio rerio
Database: Alliance of Genome Resources disease annotations
Description: A congenital myopathy characterized by limb muscle weakness and mild motor delay apparent from infancy that has material basis in heterozygous mutation in the TUBA4A gene on chromosome 2q35.
Identifier: DOID:0061257
Synonyms: CMYO26
Parent terms: is a autosomal dominant disease; is a congenital myopathy
Evidence codes: IEA electronic annotation

Associated genes (1):
- tuba8l2 (tubulin, alpha 8 like 2): implicated via orthology, IEA based on TUBA4A (Hsa)
